# adult DN period neuron

Organism: Drosophila melanogaster
Source: Alliance of Genome Resources curated wild-type expression

Period (FBgn0003068) expressing neuron of the adult brain whose cell body is located in the posterior, dorsal-most cortex.

Genes expressed here (8):
- Clk (Clock): (adult stage, in situ reporter) PMID:19755581
- cwo (clockwork orange): (adult stage, immunohistochemistry) PMID:17578908
- HisCl1 (Histamine-gated chloride channel subunit 1): (adult stage, immunohistochemistry) PMID:16822982
- Mef2 (Myocyte enhancer factor 2): (adult stage, immunohistochemistry) PMID:20427646
- per (period): (adult stage, in situ reporter) PMID:19874792
- tim (timeless): (adult stage, in situ reporter) PMID:16320241
- upd1 (unpaired 1): (adult stage, in situ reporter) PMID:22305007
- vri (vrille): (adult stage, immunohistochemistry) PMID:23010658

Further genes annotated to more specific terms (24):
AstC, Atx2, CCHa1, CNMa, cry, cu, cyc, Dad, Dh31, dysc, FMRFa, Gfrl, gl, nAChRalpha5, nmo, Nplp1, oc, Pdfr, Pdp1, qsm, Rh7, TrpA1, VGlut, wake

Identifier: FBbt:00003628
Parent terms: is a supraesophageal ganglion neuron; is a adult CNS neuron; is a adult pacemaker neuron; part of adult brain
Child terms with annotated genes: DN1 neuron (26); DN2 neuron (13); DN3 neuron (16)
